Organism: Homo sapiens
Source: ChEA3 tissue library, lymphatic
Content: genes co-expressed with the factor in samples of this tissue

Co-expressed genes (300):
DPP10, PKIB, PRKG2, AC000095.9, BCO1, RP4-614C10.1, DNAJB3P, MTND3P22, ACTL6B, C18orf63, AC004022.8, SGO1P1, AC009948.7, AK4P6, RP11-447H19.2, AL357140.1, CCER2, OR4D9, CYCSP48, KCND2, DYNLL1P1, OR4C13, GRXCR1, RP11-551G24.3, RP11-321E2.8,
SAGE2P, REXO1L6P, RP11-321E2.7, RP11-560B16.5, ZNF859P, LUZP4, RP11-321E2.9, ATOH1, C2orf69P3, AC104131.1, FAM166AP2, SOD2P1, MTND5P8, USH2A, RP11-272P10.3, VN1R69P, YPEL5P3, CUL4AP1, UBE2V1P11, AC092568.1, AKIRIN1P1, UNCX, CRIPTOP2, RP11-311D14.1, NEUROD4,
AL356806.3, AC136352.2, SEZ6L, MTND1P35, SOX1, RP1-203P18.1, RP3-481A17.1, HMGB1P46, CTC-575C13.4, XPOTP1, POU4F2, SALL3, ADAM24P, SHISAL2B, KCTD9P3, RP1-136J15.5, CELF3, BRAFP1, IRX2, MTCO1P21, OSBPL9P2, VTI1BP4, RP11-568G20.2, OR7C1, CBLL2,
CICP9, KCNU1, RP5-837M10.1, GAPDHP24, RP11-713C19.2, SHC1P1, AP000361.2, PAICSP4, RP11-552O4.2, RPL18AP15, CEACAMP11, KCNMB3P1, CLK2P1, RP11-25J3.2, SPATA46, KCNJ18, RP13-492C18.2, RP11-666O2.4, RP11-249L21.4, RP11-656G20.1, SPMAP2, POU1F1, EZH2P1, RP4-792G4.3, RP11-301G23.1,
RAX, BARHL1, ZNF479, TFAP2B, SLC31A1P1, HNRNPH1P3, RBFOX1, CDK5R2, PTTG3P, ZNF536, FAM90A17, RAC1P4, RPS3AP39, CTC-441N14.4, RP11-65E22.2, RP1-4G17.5, SNRPD2P1, ZIM2, KRT18P20, ADAM11, BCRP7, ASIC4, SKA2P1, RP6-159A1.2, DUX4L32,
THAP12P1, PCDHB18P, MSI1, PSAPL1, RP11-234A1.1, CHCHD2P6, HEPACAM2, ELOA3BP, ZMAT4, SLITRK1, LRTM2, SYT8, RP13-638C3.6, AC016734.2, RP11-211A18.2, RP11-697H10.1, RPS3AP34, RP11-20I20.1, SSX9P, AC005477.1, PANX3, PCDH8, SINHCAFP2, TCP10L3, CRHR2,
TMEM25, ESRRG, MTCO3P43, TTLL8, YWHAEP5, NACA2, POLR3DP1, ISL1, FDPSP2, PRDX1P1, NOTUM, TPI1P1, RP11-160C18.2, CD164L2, EIF4BP2, ELAVL3, PBOV1, RP1-179P9.3, CEACAMP10, INSM1, AQP10, USH1G, KLHL10, RP11-101E3.5, SEMA3E,
SLC8A2, PCNPP5, RP1-99E18.2, GRM8, PSG6, SLC13A1, HMGB1P11, HNRNPCP6, CHST9, TMEM253, RCOR2, SLC47A2, PCLO, KRT36, KCNC2, BEST2, YWHAZP4, ELOVL2, FCN2, LDHAL6FP, AHCYP4, RP11-475E11.9, TUBB8, TAC3, CNPY1,
SHC3, CFAP61, SPHAR, ELAVL4, RP11-529F4.1, PHB1P5, IGFBPL1, RP11-240E2.2, CYP2D8P, ATP2B3, LMOD2, CHEK2P2, C12orf56, MTATP6P26, AC021106.1, YBX1P1, STK32A, NANOGP1, DBF4P1, YWHAZP2, ATRNL1, RPS2P48, ZNF676, RPL7P11, NRXN1,
AC145141.1, ALLC, SPTBN4, RP11-404F10.6, CNTNAP5, MC2R, FEM1A, SRRM3, HMGN2P3, RP11-79L9.2, PTPRQ, RGS8, ONECUT2, SSC4D, KCNQ2, DPY19L2P1, DPPA4, AC104057.1, AC234582.1, SPDYE7P, NUFIP1P1, POU5F1P4, NPM1P35, ATF4P3, KCNH6,
PDIA2, MSH4, NHLH1, TMEM240, RP11-369K16.1, RRM2P3, RP11-110J1.2, ACAN, ZPR1P1, COL22A1, KLF2P4, RP11-886H22.1, CCDC187, SERINC4, PSG9, TMEM215, RP11-488L18.1, DLX4, MYO15A, ADGRA1, HTR1F, CLEC18C, PCDHB12, UNC79, HNRNPA1P15,
VWC2, RP11-360O19.5, FSTL4, POU3F2, ACRV1, HSPB9, PSG1, KCNH7, DPYSL5, HCN3, TTL, CTB-16J4.1, RPH3A, AVIL, SMIM18, SPATA2P1, AC003002.6, CCNL1, SSXP10, CPNE6, DACH1, MTCO1P22, MYT1L, CELSR2, RP11-20I23.1

Transcription factor: LHX9 (LIM homeobox 9)
